glycerol biosynthetic process
Candida tropicalis MYA-3404, Gene Ontology annotations

The chemical reactions and pathways resulting in the formation of glycerol, 1,2,3-propanetriol, a sweet, hygroscopic, viscous liquid, widely distributed in nature as a constituent of many lipids.

Identifier: GO:0006114
Synonyms: glycerol anabolism; glycerol biosynthesis; glycerol formation; glycerol synthesis
Parent terms: is a glycerol metabolic process; is a alditol biosynthetic process
Aspect: biological process
Evidence codes: IEA electronic annotation

Genes annotated directly (1):
- RHR2 (glycerol-1-phosphatase): acts upstream of or within, IEA
